Organism: Danio rerio
Source: ZFIN single-gene phenotypes, by affected structure or process
Aspect: zebrafish anatomy

Genes whose perturbation gives this phenotype (1):
- supt6h (SPT6 homolog, histone chaperone and transcription elongation factor): (aplastic) supt6h<sbu2/sbu2> ZDB-PUB-070629-6

Phenotype: somite 28
Undifferentiated mesodermal component of early tail segment 28 or metamere, derived from paraxial mesoderm; forms the myotome, sclerotome and perhaps dermatome.
Identifier: ZFA:0000856
Parent terms: is a somite
